Gene list: cebpd
Organism: Homo sapiens
Source: Harmonizome dataset GeneRIF Biological Term Annotations
Set type: biological term
Association: gene-biological term associations from literature-supported statements describing functions of genes
Measurement: association by literature curation
CCAAT/enhancer binding protein (C/EBP), delta. The protein encoded by this intronless gene is a bZIP transcription factor which can bind as a homodimer to certain DNA regulatory regions. It can also form heterodimers with the related protein CEBP-alpha. The encoded protein is important in the regulation of genes involved in immune and inflammatory responses, and may be involved in the regulation of genes associated with activation and/or differentiation of macrophages. The cytogenetic location of this locus has been reported as both 8p11 and 8q11. [provided by RefSeq, Sep 2010] (NCBI Entrez Gene Database, 1052)

Genes (12):
- PDE4B (phosphodiesterase 4B)
- PTX3 (pentraxin 3)
- PRKDC (protein kinase, DNA-activated, catalytic subunit)
- E2F1 (E2F transcription factor 1)
- GADD45A (growth arrest and DNA damage inducible alpha)
- CEBPD (CCAAT enhancer binding protein delta)
- YY1 (YY1 transcription factor)
- SPIDR (scaffold protein involved in DNA repair)
- TOB1 (transducer of ERBB2, 1)
- BTG2 (BTG anti-proliferation factor 2)
- RB1 (RB transcriptional corepressor 1)
- SUZ12 (SUZ12 polycomb repressive complex 2 subunit)
